# hypoglycemia

Organism: Rattus norvegicus
Source: Rat Genome Database disease ontology annotations
Evidence codes: IDA direct assay; IEP expression pattern; IMP mutant phenotype; ISO sequence orthology

A glucose metabolism disease that is characterized by abnormally low levels of blood glucose.

Genes annotated directly (88):
- Abcc8 (ATP binding cassette subfamily C member 8): IMP PMID:18776135; ISO from ClinVar PMID:10204114
- Agl (amylo-alpha-1,6-glucosidase and 4-alpha-glucanotransferase): ISO from ClinVar PMID:25741868
- Ago1 (argonaute RISC component 1): ISO from ClinVar PMID:25741868
- Agrn (agrin): ISO from ClinVar PMID:25741868
- Agtr2 (angiotensin II receptor, type 2): ISO PMID:18328310
- Ahr (aryl hydrocarbon receptor): ISO from CTD PMID:34848246
- Akt2 (AKT serine/threonine kinase 2): ISO PMID:21979934
- Ankrd11 (ankyrin repeat domain 11): ISO from ClinVar PMID:25741868
- Atp5f1d (ATP synthase F1 subunit delta): ISO from ClinVar PMID:29478781
- Bap1 (BRCA1 associated deubiquitinase 1): ISO from ClinVar PMID:25741868
- Bicd2 (BICD cargo adaptor 2): ISO from ClinVar PMID:25741868
- Brat1 (BRCA1-associated ATM activator 1): ISO from ClinVar PMID:22279524
- Ca5a (carbonic anhydrase 5A): ISO from ClinVar PMID:25741868
- Cacna1c (calcium voltage-gated channel subunit alpha1 C): ISO from CTD PMID:15454078
- Chd7 (chromodomain helicase DNA binding protein 7): ISO from ClinVar PMID:22461308
- Col5a2 (collagen type V alpha 2 chain): ISO from ClinVar PMID:25741868
- Creb1 (cAMP responsive element binding protein 1): ISO PMID:11557984
- Crh (corticotropin releasing hormone): IDA PMID:12606499
- Cyp21a1 (cytochrome P450, family 21, subfamily a, polypeptide 1): ISO from ClinVar PMID:20080860
- Ddx3x (DEAD-box helicase 3, X-linked): ISO from ClinVar PMID:22722829
- Dmd (dystrophin): ISO from ClinVar PMID:25741868
- Dnmt3a (DNA methyltransferase 3 alpha): ISO from ClinVar PMID:25741868
- Dpagt1 (dolichyl-phosphate N-acetylglucosaminephosphotransferase 1): ISO from ClinVar PMID:22742743
- Efhc1 (EF-hand domain containing 1): ISO from ClinVar PMID:28492532
- Epo (erythropoietin): ISO PMID:19211168
- Ercc6 (ERCC excision repair 6, chromatin remodeling factor): ISO from ClinVar PMID:25741868
- Fah (fumarylacetoacetate hydrolase): ISO from ClinVar PMID:11278491
- Fars2 (phenylalanyl-tRNA synthetase 2, mitochondrial): ISO from ClinVar PMID:25741868
- Fbp1 (fructose-bisphosphatase 1): ISO from ClinVar PMID:25741868
- G6pc1 (glucose-6-phosphatase catalytic subunit 1): ISO from ClinVar PMID:25741868
- Galt (galactose-1-phosphate uridylyltransferase): ISO from ClinVar PMID:10070616
- Gck (glucokinase): ISO PMID:9435328
- Gigyf1 (GRB10 interacting GYF protein 1): ISO from ClinVar PMID:25741868
- Gli2 (GLI family zinc finger 2): ISO from ClinVar PMID:25741868
- Glud1 (glutamate dehydrogenase 1): ISO PMID:10636977
- Gpx3 (glutathione peroxidase 3): ISO PMID:21738719
- Grin2b (glutamate ionotropic receptor NMDA type subunit 2B): IEP PMID:20056114
- Gsr (glutathione-disulfide reductase): ISO from CTD PMID:20620209
- Gtpbp3 (GTP binding protein 3): ISO from ClinVar PMID:25741868
- Gys2 (glycogen synthase 2): ISO from ClinVar PMID:16199547
- Hecw2 (HECT, C2 and WW domain containing E3 ubiquitin protein ligase 2): ISO from ClinVar PMID:25741868
- Hmgcs2 (3-hydroxy-3-methylglutaryl-CoA synthase 2): ISO from ClinVar PMID:25741868
- Hnf1a (HNF1 homeobox A): ISO from CTD PMID:15787664
- Hnf4a (hepatocyte nuclear factor 4, alpha): ISO PMID:17407387; ISO PMID:18268044
- Ifih1 (interferon induced with helicase C domain 1): ISO from ClinVar PMID:25620204
- Igf2 (insulin-like growth factor 2): ISO from CTD PMID:3185662
- Il1b (interleukin 1 beta): ISO from CTD PMID:1884014
- Inppl1 (inositol polyphosphate phosphatase-like 1): ISO PMID:11343120
- Ins1 (insulin 1): ISO from CTD PMID:18545258
- Ins2 (insulin 2): ISO from CTD PMID:1324617
- Insr (insulin receptor): ISO from ClinVar PMID:29082893
- Kcna2 (potassium voltage-gated channel subfamily A member 2): ISO from ClinVar PMID:25741868
- Kcnj11 (potassium inwardly-rectifying channel, subfamily J, member 11): ISO from ClinVar PMID:27908292
- Kcnv2 (potassium voltage-gated channel modifier subfamily V member 2): ISO from ClinVar PMID:17896311
- Klhl7 (kelch-like family member 7): ISO from ClinVar PMID:25741868
- Lztr1 (leucine zipper like post translational regulator 1): ISO from ClinVar PMID:24362817
- Map2k1 (mitogen activated protein kinase kinase 1): ISO from ClinVar PMID:25741868
- Mttp (microsomal triglyceride transfer protein): ISO from ClinVar PMID:25741868
- Ndufaf5 (NADH:ubiquinone oxidoreductase complex assembly factor 5): ISO from ClinVar PMID:25741868
- Nsd1 (nuclear receptor binding SET domain protein 1): ISO from ClinVar PMID:25741868
- Nsd2 (nuclear receptor binding SET domain protein 2): ISO from ClinVar PMID:23823660
- Oxct1 (3-oxoacid CoA transferase 1): ISO from ClinVar PMID:25741868
- Pgap1 (post-GPI attachment to proteins inositol deacylase 1): ISO from ClinVar PMID:25741868
- Phka2 (phosphorylase kinase regulatory subunit alpha 2): ISO from ClinVar PMID:25741868
- Pik3ca (phosphatidylinositol-4,5-bisphosphate 3-kinase, catalytic subunit alpha): ISO from ClinVar PMID:22209294
- Pik3r1 (phosphoinositide-3-kinase regulatory subunit 1): ISO PMID:9988280
- Pnmt (phenylethanolamine-N-methyltransferase): IEP PMID:15494609
- Pnpo (pyridoxamine 5'-phosphate oxidase): ISO from ClinVar PMID:19759001
- Pogz (pogo transposable element derived with ZNF domain): ISO from ClinVar PMID:25741868
- Ppara (peroxisome proliferator activated receptor alpha): ISO from CTD PMID:16777972
- Ppp1r3a (protein phosphatase 1, regulatory subunit 3A): ISO PMID:9814479
- Prl (prolactin): ISO PMID:16617309
- Ptpn11 (protein tyrosine phosphatase, non-receptor type 11): ISO from ClinVar PMID:15520399
- Pura (purine rich element binding protein A): ISO from ClinVar PMID:25741868
- Pus7 (pseudouridine synthase 7): ISO from ClinVar PMID:25741868
- Ranbp2 (RAN binding protein 2): ISO from ClinVar PMID:28492532
- Rarb (retinoic acid receptor, beta): ISO from ClinVar PMID:25741868
- Serpina1 (serpin family A member 1): ISO from CTD PMID:17659342
- Slc35a2 (solute carrier family 35 member A2): ISO from ClinVar PMID:25741868
- Sod2 (superoxide dismutase 2): ISO from CTD PMID:20620209
- Sptb (spectrin, beta, erythrocytic): ISO from ClinVar PMID:25741868
- Tab2 (TGF-beta activated kinase 1/MAP3K7 binding protein 2): ISO from ClinVar PMID:25741868
- Tango2 (transport and golgi organization 2 homolog): ISO from ClinVar PMID:25741868
- Tbx19 (T-box transcription factor 19): ISO from ClinVar PMID:25741868
- Th (tyrosine hydroxylase): IEP PMID:16396986
- Tnf (tumor necrosis factor): ISO from CTD PMID:8774068
- Ucp3 (uncoupling protein 3): ISO PMID:10935638
- Vwf (von Willebrand factor): ISO from ClinVar PMID:16985174

Genes annotated directly: ISO from ClinVar (8):
- Chchd4 (coiled-coil-helix-coiled-coil-helix domain containing 4)
- Cyp11a1 (cytochrome P450, family 11, subfamily a, polypeptide 1)
- Nckap1 (NCK-associated protein 1)
- Prr12 (proline rich 12)
- Slc30a9 (solute carrier family 30 member 9)
- Taf1 (TATA-box binding protein associated factor 1)
- Uqcrc1 (ubiquinol-cytochrome c reductase core protein 1)
- Wnt7a (Wnt family member 7A)

Further genes annotated to more specific terms (51):
- Asxl2 (ASXL transcriptional regulator 2)
- Btk (Bruton tyrosine kinase)
- Cacna1d (calcium voltage-gated channel subunit alpha1 D)
- Camk2b (calcium/calmodulin-dependent protein kinase II beta)
- Cit (citron rho-interacting serine/threonine kinase)
- Col12a1 (collagen type XII alpha 1 chain)
- Cpt1a (carnitine palmitoyltransferase 1A)
- Cpt2 (carnitine palmitoyltransferase 2)
- Crebbp (CREB binding lysine acetyltransferase)
- Dnhd1 (dynein heavy chain domain 1)
- Dnmt1 (DNA methyltransferase 1)
- Dyrk1a (dual specificity tyrosine phosphorylation regulated kinase 1A)
- Ep300 (EP300 lysine acetyltransferase)
- Ezh1 (enhancer of zeste 1 polycomb repressive complex 2 subunit)
- Gatad2b (GATA zinc finger domain containing 2B)
- Gh1 (growth hormone 1)
- Gpc3 (glypican 3)
- Hadh (hydroxyacyl-CoA dehydrogenase)
- Hadhb (hydroxyacyl-CoA dehydrogenase trifunctional multienzyme complex subunit beta)
- Hfe (homeostatic iron regulator)
- Hmbs (hydroxymethylbilane synthase)
- Iqsec2 (IQ motif and Sec7 domain ArfGEF 2)
- Kcnt2 (potassium sodium-activated channel subfamily T member 2)
- Kmt2e (lysine methyltransferase 2E)
- Magel2 (MAGE family member L2)
- Mast3 (microtubule associated serine/threonine kinase 3)
- Naa15 (N(alpha)-acetyltransferase 15, NatA auxiliary subunit)
- Nars2 (asparaginyl-tRNA synthetase 2, mitochondrial)
- Npc1 (NPC intracellular cholesterol transporter 1)
- Padi3 (peptidyl arginine deiminase 3)
- Phip (PHIP subunit of CUL4-Ring ligase complex)
- Pigq (phosphatidylinositol glycan anchor biosynthesis, class Q)
- Pomp (proteasome maturation protein)
- Psmb9 (proteasome 20S subunit beta 9)
- Raf1 (Raf-1 proto-oncogene, serine/threonine kinase)
- Rint1 (RAD50 interactor 1)
- Slc16a1 (solute carrier family 16 member 1)
- Slc25a36 (solute carrier family 25 member 36)
- Tanc2 (tetratricopeptide repeat, ankyrin repeat and coiled-coil containing 2)
- Tbc1d4 (TBC1 domain family, member 4)
- Trio (trio Rho guanine nucleotide exchange factor)
- Trip11 (thyroid hormone receptor interactor 11)
- Ttc7a (tetratricopeptide repeat domain 7A)
- Ugp2 (UDP-glucose pyrophosphorylase 2)
- Usp9x (ubiquitin specific peptidase 9, X-linked)
- Vars2 (valyl-tRNA synthetase 2, mitochondrial)
- Wac (WW domain containing adaptor with coiled-coil)
- Wars2 (tryptophanyl tRNA synthetase 2 (mitochondrial))
- Yars1 (tyrosyl-tRNA synthetase 1)
- Zbtb18 (zinc finger and BTB domain containing 18)
- Zfx (zinc finger protein X-linked)

Identifier: DOID:9993
Synonyms: Fasting Hypoglycemia; hypoglycaemia; Postabsorptive Hypoglycemia; Postprandial Hypoglycemia; Reactive Hypoglycemia
Parent terms: is a endocrine pancreas disease; is a glucose metabolism disease
Child terms with annotated genes: adrenocorticotropic hormone deficiency (2); HMG-CoA synthase 2 deficiency (1); carnitine palmitoyltransferase I deficiency (2); leucine-sensitive hypoglycemia of infancy (1); hypoinsulinemic hypoglycemia with hemihypertrophy (1); hyperinsulinemic hypoglycemia (16); Neonatal Hypoglycemia, Simulating Foetopathia Diabetica (44); Carnitine Palmitoyltransferase II Deficiency, Infantile (1)
